Disease: frontonasal dysplasia 1
Species: Rattus norvegicus
Database: Rat Genome Database disease ontology annotations
Description: A frontonasal dysplasia that is characterized by hypertelorism, wide nasal bridge, broad columella, widened philtrum, widely separated narrow nares, poor development of nasal tip, midline notch of the upper alveolus, columella base swellings and a low hairline, and has material basis in homozygous mutation in the aristaless-like homeobox-3 gene (ALX3) on chromosome 1p13.
Identifier: DOID:0081045
Synonyms: FND1
Parent terms: is a autosomal recessive disease; is a frontonasal dysplasia; is a dysostosis; is a Hypertelorism
Evidence codes: ISO sequence orthology

Genes annotated directly (1):
- Alx3 (ALX homeobox 3): ISO from OMIM; ISO from ClinVar PMID:19409524
